Labeo rohita: curated Gene Ontology annotations
Source: UniProt-GOA
Evidence codes: ISS sequence or structural similarity

follicle-stimulating hormone receptor binding (molecular function, GO:0031762)
- GTHII (Glycoprotein hormone subunit beta domain-containing protein): enables, ISS

lutropin-choriogonadotropic hormone receptor binding (molecular function, GO:0031775)
- GTHII: enables, ISS

protein heterodimerization activity (molecular function, GO:0046982)
- GTHII: enables, ISS

positive regulation of androgen secretion (biological process, GO:2000836)
- GTHII: involved in, ISS

positive regulation of estradiol secretion (biological process, GO:2000866)
- GTHII: involved in, ISS

positive regulation of gene expression (biological process, GO:0010628)
- GTHII: involved in, ISS
